# pyruvate transmembrane transporter activity

Organism: Homo sapiens
Source: Gene Ontology annotations
Aspect: molecular function
Evidence codes: IBA biological aspect of ancestor; IDA direct assay; IEA electronic annotation

Enables the transfer of pyruvate, 2-oxopropanoate, from one side of a membrane to the other.

Genes annotated directly (6):
- MPC1 (mitochondrial pyruvate carrier 1): enables, IBA
- MPC1L (mitochondrial pyruvate carrier 1 like): enables, IBA
- MPC2 (mitochondrial pyruvate carrier 2): enables, IBA; IEA
- SLC16A11 (solute carrier family 16 member 11): enables, IDA PMID:28666119
- SLC16A3 (solute carrier family 16 member 3): enables, IDA PMID:31719150
- SLC16A7 (solute carrier family 16 member 7): enables, IDA PMID:32415067; IDA PMID:9786900

Complexes and other annotated entities (1):
- Mitochondrial pyruvate carrier complex, testis variant: enables, IDA PMID:35278701

Identifier: GO:0050833
Parent terms: is a monocarboxylic acid transmembrane transporter activity
Child terms with annotated genes: pyruvate secondary active transmembrane transporter activity (1)
